Organism: Homo sapiens
Source: BloodGen3 blood transcription modules
Method: co-expression across 16 blood transcriptome conditions

Genes (21):
- DDX60 (DExD/H-box helicase 60)
- DHX58 (DExH-box helicase 58)
- FBXO6 (F-box protein 6)
- GBP1 (guanylate binding protein 1)
- GBP4 (guanylate binding protein 4)
- GBP5 (guanylate binding protein 5)
- IFI35 (interferon induced protein 35)
- IFIH1 (interferon induced with helicase C domain 1)
- IFIT2 (interferon induced protein with tetratricopeptide repeats 2)
- IFIT5 (interferon induced protein with tetratricopeptide repeats 5)
- IRF7 (interferon regulatory factor 7)
- LAP3 (leucine aminopeptidase 3)
- OAS2 (2'-5'-oligoadenylate synthetase 2)
- PARP12 (poly(ADP-ribose) polymerase family member 12)
- PARP14 (poly(ADP-ribose) polymerase family member 14)
- RIGI (RNA sensor RIG-I)
- SAMD9L (sterile alpha motif domain containing 9 like)
- SCO2 (synthesis of cytochrome C oxidase 2)
- STAT1 (signal transducer and activator of transcription 1)
- TRIM22 (tripartite motif containing 22)
- ZBP1 (Z-DNA binding protein 1)

Module: M10.1 Interferon
Module aggregate: A28
